ethanolamine kinase activity
Xenopus tropicalis, Gene Ontology annotations

Catalysis of the reaction: ATP + ethanolamine = ADP + 2 H+ + phosphoethanolamine.

Identifier: GO:0004305
Parent terms: is a kinase activity; is a phosphotransferase activity, alcohol group as acceptor
Aspect: molecular function
Evidence codes: IBA biological aspect of ancestor; IEA electronic annotation

Genes annotated directly (3):
- chka (choline kinase alpha): enables, IEA; IBA
- chkb (choline kinase beta): enables, IEA; IBA
- etnk1 (ethanolamine kinase 1): enables, IEA; IBA
